Gene list: PIP(18:0/16:1(9Z))
Species: Homo sapiens
Database: Harmonizome dataset HMDB Metabolites of Enzymes
Link: http://www.hmdb.ca/metabolites/HMDB09947
Set type: metabolite
Association: protein-metabolite associations by manual literature curation
Measurement: association by literature curation

Genes (80):
ACAP1, ASAP1, ATP10A, ATP10B, ATP10D, ATP11A, ATP11B, ATP11C, ATP8A1, ATP8A2, ATP8B1, ATP8B2, ATP8B3, ATP8B4, ATP9A, CAVIN2, INPP5D, INPPL1, PIGA, PIGB, PIGC, PIGF, PIGG, PIGH, PIGL,
PIGM, PIGN, PIGO, PIGQ, PIGS, PIGT, PIGU, PIGV, PIGW, PIGX, PIGY, PIGZ, PIK3C3, PIK3CA, PIK3CB, PIK3CD, PIK3CG, PIP4P1, PIP4P2, PISD, PITPNA, PITPNB, PITPNC1, PITPNM1, PITPNM2,
PITPNM3, PLA1A, PLCB1, PLCB2, PLCB3, PLCB4, PLCD1, PLCD3, PLCD4, PLCE1, PLCG1, PLCG2, PLCH1, PLCH2, PLCXD1, PLCXD2, PLCXD3, PLCZ1, PLEKHA8, PLSCR1, PLSCR2, PLSCR3, PLSCR4, PLSCR5, PLTP,
PREX1, PTDSS1, PTDSS2, PTEN, TPTE2
